Organism: Homo sapiens
Source: miEAA, GO Annotations indirect mature

microRNAs (27):
hsa-miR-125b-5p, hsa-miR-1277-5p, hsa-miR-129-2-3p, hsa-miR-16-5p, hsa-miR-190a-3p, hsa-miR-1911-5p, hsa-miR-192-5p, hsa-miR-199a-5p, hsa-miR-204-3p, hsa-miR-20a-3p, hsa-miR-215-5p, hsa-miR-24-3p, hsa-miR-28-5p, hsa-miR-3148, hsa-miR-3153, hsa-miR-3169, hsa-miR-34c-5p, hsa-miR-3682-5p, hsa-miR-4515, hsa-miR-4646-5p, hsa-miR-4668-5p, hsa-miR-4686, hsa-miR-5011-5p, hsa-miR-6076, hsa-miR-6733-5p,
hsa-miR-6739-5p, hsa-miR-6797-3p

microRNA set: base-excision repair, AP site formation via deaminated base removal (GO:0097510)
